skin (part 3 of 6)
Mus musculus, Alliance of Genome Resources curated wild-type expression

Identifier: EMAPA:17525
Parent terms: is a organ; part of integumental system
Child terms with annotated genes: cervical sinus (1); dermis (324); epidermis (719); vibrissa (2127); hair (1025); hair follicle (1476); brown fat (647); limb skin (151); skin gland (57); skin muscle (5); sweat gland (8); back skin (221); tail skin (5); head skin (66); mystacial pad (2140); trunk skin (17); epidermal-dermal junction (3); dermo-epidermal junction (2)
Aspect: anatomical structure
Further genes annotated only to more specific terms: 1364

Genes expressed here, continued:
- Fzd4: (TS28, knock-in reporter) PMID:24194600
- Fzd5: (TS28, knock-in reporter) PMID:24194600
- Fzd6: (TS28, RT-PCR); (TS23, RNA in situ) PMID:21267068; 1 more
- Fzd7: (TS23, RNA in situ) PMID:21267068; (TS22, RNA in situ) PMID:14681479
- Fzd8: (TS28, RT-PCR)
- G3bp1: (TS28, knock-in reporter) PMID:24194600; (TS22, RNA in situ) PMID:14681479
- Gab1: (TS28, western) PMID:30154213
- Gabarapl2: (TS28, knock-in reporter) PMID:24194600
- Gabbr1: (TS28, RT-PCR); (TS28, knock-in reporter)
- Gabpa: (TS22, RNA in situ) PMID:12466854; (TS22, RNA in situ) PMID:14681479; 3 more
- Gabpb1: (TS28, northern) PMID:15656975
- Gabra3: (TS28, RT-PCR)
- Gabra4: (TS28, RT-PCR)
- Gabrb1: (TS22, RNA in situ) PMID:17953485; (TS22, RNA in situ) PMID:14681479
- Gabrp: (TS28, RT-PCR)
- Gabrq: (TS28, RT-PCR)
- Gad1: (TS28, RT-PCR)
- Gad2: (TS22, RNA in situ) PMID:17953485; (TS22, RNA in situ) PMID:14681479
- Gadd45g: (TS22, RNA in situ) PMID:14681479
- Gal (galanin and GMAP prepropeptide): (TS28, RT-PCR); (TS23, immunohistochemistry) PMID:19263439
- Galk1: (TS22, RNA in situ) PMID:14681479
- Galnt10: (TS22, RNA in situ) PMID:14681479
- Galnt17: (TS28, knock-in reporter) PMID:24194600; (TS22, RNA in situ) PMID:14681479
- Galnt18: (TS22, RNA in situ) PMID:14681479
- Gan: (TS22, RNA in situ) PMID:14681479
- Ganab (alpha glucosidase 2 alpha neutral subunit): (TS22, RNA in situ) PMID:14681479
- Gapdh (glyceraldehyde-3-phosphate dehydrogenase): (TS22, RNA in situ) PMID:14681479
- Gart: (TS28, RT-PCR) PMID:12466854; (TS22, RNA in situ) PMID:14681479
- Gas1: (TS22, RNA in situ) PMID:14681479; (TS28, RT-PCR)
- Gas5 (growth arrest specific 5): (TS22, RNA in situ) PMID:14681479
- Gas6: (TS28, knock-in reporter) PMID:24194600
- Gask1b: (TS22, RNA in situ) PMID:18956345
- Gata1: (TS22, RNA in situ) PMID:14681479
- Gata2: (TS27, RNA in situ) PMID:8562971; (TS25, RNA in situ) PMID:8562971; 12 more
- Gata3: (TS26, RT-PCR) PMID:29044125; (TS23, RNA in situ) PMID:21267068; 2 more
- Gatd3a: (TS28, RT-PCR) PMID:12466854
- Gba1: (TS22, RNA in situ) PMID:14681479; (TS27, RNA in situ) PMID:11749048
- Gbp2: (TS22, RNA in situ) PMID:14681479
- Gcat: (TS22, RNA in situ) PMID:14681479
- Gcdh: (TS28, RT-PCR)
- Gch1: (TS22, RNA in situ) PMID:14681479
- Gck: (TS28, RT-PCR); (TS22, RNA in situ) PMID:14681479
- Gclc: (TS22, RNA in situ) PMID:14681479; (TS24, RT-PCR) PMID:23237955
- Gcnt1: (TS22, RNA in situ) PMID:14681479
- Gcsam (germinal center associated, signaling and motility): (TS28, RT-PCR)
- Gcsh: (TS22, RNA in situ) PMID:14681479
- Gdf3 (growth differentiation factor 3): (TS28, northern) PMID:12787504
- Gdi2: (TS22, RNA in situ) PMID:14681479
- Gdnf: (TS28, RT-PCR)
- Get1: (TS28, RT-PCR) PMID:12466854
- Gfap: (TS22, RNA in situ) PMID:14681479
- Gfi1: (TS23, RNA in situ) PMID:12441305; (TS24, RNA in situ) PMID:12441305; 1 more
- Gfod1: (TS28, knock-in reporter) PMID:24194600
- Gfod2: (TS28, knock-in reporter) PMID:24194600
- Gfpt1: (TS28, knock-in reporter) PMID:24194600
- Ghitm: (TS22, RNA in situ) PMID:14681479
- Ghr: (TS28, RT-PCR)
- Ghrh: (TS28, RT-PCR); (TS28, knock-in reporter) PMID:24194600
- Gimap8: (TS28, knock-in reporter) PMID:24194600
- Ginm1: (TS28, knock-in reporter) PMID:24194600
- Gins1: (TS22, RNA in situ) PMID:14681479
- Gipc1: (TS28, northern) PMID:15527962
- Gja1: (TS26, western) PMID:7889986; (TS28, western) PMID:7889986; 3 more
- Gja10: (TS28, RT-PCR) PMID:10329667
- Gjb2: (TS26, knock-in reporter) PMID:14686892; (TS21, knock-in reporter) PMID:14686892; 6 more
- Gjb3: (TS28, western) PMID:7889986; (TS28, knock-in reporter) PMID:24194600; 2 more
- Gjb4: (TS28, knock-in reporter) PMID:24194600; (TS28, western) PMID:17728008
- Gjb5: (TS28, western) PMID:17961533
- Gjc1: (TS28, knock-in reporter) PMID:24194600
- Gjd4: (TS24, western) PMID:15466892; (TS24, RT-PCR) PMID:15466892; 1 more
- Gkn1: (TS28, knock-in reporter) PMID:24194600
- Glb1: (TS22, RNA in situ) PMID:14681479
- Glce: (TS22, RNA in situ) PMID:14681479
- Gldc: (TS22, RNA in situ) PMID:14681479
- Glg1: (TS28, northern) PMID:9771645
- Gli1: (TS26, RT-PCR) PMID:18262513; (TS26, RT-PCR) PMID:26023097; 2 more
- Gli2: (TS26, RNA in situ) PMID:18262513
- Gli3: (TS21, RNA in situ) PMID:22046263; (TS20, RNA in situ) PMID:22046263; 1 more
- Glis1: (TS28, RT-PCR) PMID:21654807; (TS28, northern) PMID:12042312
- Glrp1: (TS28, RT-PCR)
- Glrx3: (TS28, knock-in reporter) PMID:24194600
- Gls: (TS22, RNA in situ) PMID:14681479
- Glud1: (TS22, RNA in situ) PMID:14681479
- Glul: (TS22, RNA in situ) PMID:14681479
- Gm40264 (predicted gene, 40264): (TS28, RT-PCR) PMID:28335007
- Gmppb: (TS22, RNA in situ) PMID:14681479
- Gmpr (guanosine monophosphate reductase): (TS22, RNA in situ) PMID:14681479
- Gmpr2: (TS22, RNA in situ) PMID:14681479
- Gmps: (TS22, RNA in situ) PMID:14681479
- Gnai2: (TS22, RNA in situ) PMID:14681479
- Gnb1: (TS28, RT-PCR); (TS27, RT-PCR) PMID:20186915
- Gnb2 (guanine nucleotide binding protein (G protein), beta 2): (TS27, RT-PCR) PMID:20186915
- Gnb3: (TS27, RT-PCR) PMID:20186915
- Gnb4: (TS27, RT-PCR) PMID:20186915
- Gnb5: (TS28, knock-in reporter) PMID:24194600; (TS27, RT-PCR) PMID:20186915
- Gne: (TS22, RNA in situ) PMID:14681479
- Gnmt: (TS22, RNA in situ) PMID:14681479
- Gnpda2: (TS28, knock-in reporter) PMID:24194600
- Gnpnat1: (TS24, RNA in situ) PMID:10777580
- Gnptg: (TS28, RT-PCR) PMID:15716021
- Golga4: (TS22, RNA in situ) PMID:14681479
- Golga7: (TS28, knock-in reporter) PMID:24194600
- Gosr2: (TS28, knock-in reporter) PMID:24194600
- Got1: (TS22, RNA in situ) PMID:14681479
- Got2 (glutamatic-oxaloacetic transaminase 2, mitochondrial): (TS22, RNA in situ) PMID:14681479
- Gpam: (TS22, RNA in situ) PMID:14681479
- Gpc1: (TS21, immunohistochemistry) PMID:9438425
- Gpd1: (TS22, RNA in situ) PMID:14681479
- Gpd2: (TS22, RNA in situ) PMID:14681479
- Gpi1: (TS22, RNA in situ) PMID:14681479
- Gpld1: (TS22, RNA in situ) PMID:14681479; (TS28, knock-in reporter) PMID:24194600
- Gpr101: (TS22, RNA in situ) PMID:14681479
- Gpr151: (TS28, RT-PCR)
- Gpr19: (TS28, RT-PCR)
- Gpr20: (TS28, knock-in reporter) PMID:24194600
- Gpr37: (TS28, knock-in reporter); (TS28, RT-PCR)
- Gpr6: (TS28, RT-PCR)
- Gpr65 (G-protein coupled receptor 65): (TS28, RT-PCR)
- Gpr84: (TS28, knock-in reporter) PMID:24194600
- Gpr87: (TS28, knock-in reporter) PMID:24194600
- Gpr88: (TS22, RNA in situ) PMID:14681479
- Gprc5b: (TS28, RT-PCR) PMID:15677768
- Gprc5d: (TS28, knock-in reporter) PMID:24194600; (TS28, RT-PCR) PMID:15677768
- Gpsm1: (TS28, knock-in reporter) PMID:24194600
- Gpsm3: (TS28, knock-in reporter) PMID:24194600
- Gpt: (TS28, knock-in reporter) PMID:24194600; (TS22, RNA in situ) PMID:14681479
- Gpx1: (TS22, RNA in situ) PMID:14681479; (TS28, knock-in reporter) PMID:24194600
- Gpx2: (TS21, RNA in situ) PMID:21323725; (TS22, RNA in situ) PMID:21323725; 4 more
- Gpx3: (TS25, immunohistochemistry) PMID:21948268; (TS22, RNA in situ) PMID:21948268; 12 more
- Gpx6: (TS22, RNA in situ) PMID:14681479
- Gpx7 (glutathione peroxidase 7): (TS22, RNA in situ) PMID:14681479; (TS23, RNA in situ) PMID:21267068
- Gramd1c (GRAM domain containing 1C): (TS28, knock-in reporter) PMID:24194600
- Grb2: (TS28, RT-PCR)
- Grcc10: (TS28, knock-in reporter) PMID:24194600
- Grhl1: (TS20, RNA in situ) PMID:16831572; (TS23, RNA in situ) PMID:16831572; 4 more
- Grhl2: (TS25, RNA in situ) PMID:16831572; (TS20, RNA in situ) PMID:16831572; 5 more
- Grhl3: (TS24, RT-PCR) PMID:19494835; (TS25, RNA in situ) PMID:16831572; 6 more
- Grhpr (glyoxylate reductase/hydroxypyruvate reductase): (TS22, RNA in situ) PMID:14681479
- Gria4: (TS28, RT-PCR)
- Grid1: (TS28, RT-PCR)
- Grik1: (TS28, RT-PCR) PMID:12466854
- Grik5: (TS28, RT-PCR)
- Grin1: (TS22, RNA in situ) PMID:14681479; (TS22, RNA in situ) PMID:17953485
- Grk5: (TS28, RT-PCR)
- Grm1: (TS28, RT-PCR)
- Grm3: (TS28, RT-PCR); (TS22, RNA in situ) PMID:17953485; 1 more
- Gsc (goosecoid homeobox): (TS28, RT-PCR) PMID:9598346
- Gsdma: (TS28, RT-PCR) PMID:17350798
- Gsdma2: (TS28, RT-PCR) PMID:17350798
- Gsdmd (gasdermin D): (TS28, western) PMID:32913122
- Gsdme: (TS28, RT-PCR); (TS28, western) PMID:32913122
- Gsk3b: (TS23, RNA in situ) PMID:21267068; (TS28, RT-PCR)
- Gss: (TS22, RNA in situ) PMID:14681479
- Gsta4: (TS22, RNA in situ) PMID:14681479
- Gstm2: (TS22, RNA in situ) PMID:14681479
- Gstm4 (glutathione S-transferase, mu 4): (TS22, RNA in situ) PMID:14681479
- Gstm5: (TS22, RNA in situ) PMID:14681479
- Gstt1 (glutathione S-transferase, theta 1): (TS22, RNA in situ) PMID:14681479
- Gstt2: (TS28, RT-PCR)
- Gsx1: (TS22, RNA in situ) PMID:14681479
- Gtf2e1: (TS22, RNA in situ) PMID:14681479
- Gtf2h2: (TS22, RNA in situ) PMID:14681479
- Gtf2ird1: (TS28, northern) PMID:10861001; (TS23, immunohistochemistry) PMID:12971990; 4 more
- Gtf3c2: (TS22, RNA in situ) PMID:14681479
- Gtpbp10: (TS28, knock-in reporter) PMID:24194600
- Guk1: (TS22, RNA in situ) PMID:14681479
- Gyg1: (TS22, RNA in situ) PMID:14681479
- Gys1: (TS22, RNA in situ) PMID:14681479
- H2-D1 (histocompatibility 2, D region locus 1): (TS28, RT-PCR)
- H2-DMa: (TS28, RT-PCR)
- H2-DMb1: (TS28, RT-PCR)
- H2ax: (TS24, immunohistochemistry) PMID:29321668; (TS22, immunohistochemistry) PMID:27798842
- H2bc4: (TS28, RT-PCR) PMID:12466854; (TS22, RNA in situ) PMID:14681479
- H3f3b: (TS28, knock-in reporter) PMID:24194600
- Hace1: (TS28, knock-in reporter) PMID:24194600
- Hacl1: (TS28, knock-in reporter) PMID:24194600
- Hadh: (TS28, RT-PCR); (TS22, RNA in situ) PMID:14681479
- Hadha: (TS22, RNA in situ) PMID:14681479
- Hagh: (TS22, RNA in situ) PMID:14681479
- Hand1: (TS22, RNA in situ) PMID:14681479
- Hap1: (TS22, RNA in situ) PMID:14681479
- Hars1: (TS22, RNA in situ) PMID:14681479; (TS28, RT-PCR)
- Has3: (TS28, knock-in reporter) PMID:24194600
- Haus6: (TS22, RNA in situ) PMID:14681479
- Hbb-bh2: (TS28, knock-in reporter) PMID:24194600
- Hbegf: (TS28, RT-PCR) PMID:24825892; (TS28, RT-PCR) PMID:21628453
- Hbp1: (TS23, RNA in situ) PMID:21267068
- Hbq1a: (TS28, knock-in reporter) PMID:24194600
- Hccs (holocytochrome c synthetase): (TS28, RT-PCR)
- Hcrt: (TS22, RNA in situ) PMID:14681479
- Hcrtr1: (TS28, RT-PCR)
- Hdac10: (TS28, knock-in reporter) PMID:24194600
- Hddc3 (HD domain containing 3): (TS28, knock-in reporter) PMID:24194600
- Hectd1: (TS28, knock-in reporter) PMID:31301385
- Heg1: (TS28, knock-in reporter) PMID:24194600
- Hemk2: (TS28, RT-PCR) PMID:12466854; (TS22, RNA in situ) PMID:12466854
- Herpud2 (HERPUD family member 2): (TS28, knock-in reporter) PMID:24194600
- Hes1: (TS26, RT-PCR) PMID:26023097; (TS28, RT-PCR) PMID:23123965
- Hes3: (TS22, RNA in situ) PMID:14681479
- Hes6: (TS22, RNA in situ) PMID:14681479
- Hey2: (TS20, RNA in situ) PMID:10415358; (TS23, RNA in situ) PMID:21267068; 1 more
- Heyl: (TS28, knock-in reporter) PMID:24194600
- Hgd: (TS22, RNA in situ) PMID:14681479
- Hgf: (TS28, RT-PCR)
- Hhip: (TS28, RT-PCR) PMID:23123965
- Hibadh: (TS28, knock-in reporter) PMID:24194600
- Hif1an: (TS28, western) PMID:20399150
- Higd2a: (TS28, knock-in reporter) PMID:24194600
- Hinfp: (TS22, knock-in reporter) PMID:21605641
- Hipk2 (homeodomain interacting protein kinase 2): (TS28, RT-PCR) PMID:11798164; (TS22, RNA in situ) PMID:14681479
- Hivep1: (TS28, knock-in reporter) PMID:24194600
- Hk1: (TS22, RNA in situ) PMID:14681479
- Hk2: (TS22, RNA in situ) PMID:14681479
- Hlf: (TS22, RNA in situ) PMID:14681479
- Hltf: (TS28, knock-in reporter) PMID:22452792; (TS24, knock-in reporter) PMID:22452792
- Hmbs: (TS28, knock-in reporter) PMID:24194600
- Hmces: (TS28, RT-PCR) PMID:29020633
- Hmcn1: (TS28, RT-PCR) PMID:23090063; (TS28, western) PMID:34504132
- Hmg20b: (TS28, northern) PMID:10486208
- Hmga1: (TS28, knock-in reporter) PMID:24194600; (TS28, northern) PMID:10767541
- Hmgcs1: (TS22, RNA in situ) PMID:14681479
- Hmgn1: (TS22, RNA in situ) PMID:12466854; (TS22, RNA in situ) PMID:14681479; 1 more
- Hmgn2: (TS28, knock-in reporter) PMID:24194600
- Hmox2: (TS22, RNA in situ) PMID:14681479
- Hnf1b (HNF1 homeobox B): (TS22, RNA in situ) PMID:14681479
- Hnf4a: (TS28, RNase protection) PMID:7873404; (TS22, RNA in situ) PMID:14681479
- Hnrnpc: (TS28, knock-in reporter) PMID:24194600
- Hnrnpdl: (TS22, RNA in situ) PMID:14681479
- Homer1: (TS22, RNA in situ) PMID:14681479
- Hopx: (TS23, immunohistochemistry) PMID:14516659; (TS23, RNA in situ) PMID:14516659
- Hoxa2: (TS28, RT-PCR)
- Hoxa4: (TS26, RT-PCR) PMID:8105001
- Hoxa9: (TS22, RNA in situ) PMID:14681479
- Hoxb2: (TS24, RNase protection) PMID:8105001
- Hoxb3: (TS26, RT-PCR) PMID:8105001
- Hoxb4: (TS24, RNase protection) PMID:8105001
- Hoxc13: (TS28, RT-PCR) PMID:15454262; (TS28, RT-PCR) PMID:19470461; 1 more
- Hoxc4: (TS24, RNase protection) PMID:8105001
- Hoxc8: (TS22, RNA in situ) PMID:7779685
- Hoxd11: (TS22, RNA in situ) PMID:14681479
- Hp (haptoglobin): (TS28, northern) PMID:9300815
- Hpn: (TS24, immunohistochemistry) PMID:8346233; (TS21, immunohistochemistry) PMID:8346233
- Hprt1: (TS22, RNA in situ) PMID:14681479
- Hr: (TS28, RT-PCR) PMID:10536052; (TS28, RNA in situ) PMID:11371349
- Hrnr: (TS25, western) PMID:11572870; (TS27, western) PMID:11572870; 3 more
- Hs3st4 (heparan sulfate (glucosamine) 3-O-sulfotransferase 4): (TS22, RNA in situ) PMID:14681479
- Hs3st6 (heparan sulfate (glucosamine) 3-O-sulfotransferase 6): (TS22, RNA in situ) PMID:14681479
- Hsd11b1: (TS22, RNA in situ) PMID:14681479
- Hsd17b10: (TS22, RNA in situ) PMID:14681479
- Hsd17b11: (TS28, knock-in reporter) PMID:24194600
- Hsd17b12: (TS24, immunohistochemistry) PMID:18757743
- Hsd3b4: (TS22, RNA in situ) PMID:14681479
- Hsd3b6 (hydroxy-delta-5-steroid dehydrogenase, 3 beta- and steroid delta-isomerase 6): (TS28, RT-PCR) PMID:9075693
- Hsd3b8 (hydroxy-delta-5-steroid dehydrogenase, 3 beta- and steroid delta-isomerase 8): (TS22, RNA in situ) PMID:14681479
- Hsd3b9: (TS22, RNA in situ) PMID:14681479
- Hsf1: (TS28, RT-PCR) PMID:21690297; (TS28, knock-in reporter) PMID:24194600
- Hsf2: (TS28, knock-in reporter) PMID:24194600; (TS28, RT-PCR) PMID:21690297
- Hspa13: (TS28, RT-PCR) PMID:12466854
- Hspa1l: (TS28, RT-PCR)
- Hspa4l: (TS28, RT-PCR)
- Hspa5: (TS28, RT-PCR)
- Hspb1: (TS28, RT-PCR); (TS28, knock-in reporter) PMID:24194600
- Hspb7: (TS22, RNA in situ) PMID:14681479
- Hspb8: (TS22, RNA in situ) PMID:14681479
- Hspg2: (TS21, RNA in situ) PMID:9337134; (TS28, immunohistochemistry) PMID:22222602; 1 more
- Hsph1: (TS28, RT-PCR)
- Htr1d: (TS28, RT-PCR)
- Htr2b (5-hydroxytryptamine (serotonin) receptor 2B): (TS28, RT-PCR)
- Htr4: (TS28, RT-PCR)
- Htr5a: (TS28, RT-PCR)
- Htr5b: (TS28, RT-PCR)
- Htr7: (TS28, RT-PCR)
- Htra1: (TS22, immunohistochemistry) PMID:15557215; (TS26, immunohistochemistry) PMID:15557215; 1 more
- Hunk: (TS22, RNA in situ) PMID:12466854; (TS28, RT-PCR) PMID:12466854
- Ice2: (TS28, northern) PMID:11297529
- Icmt: (TS22, RNA in situ) PMID:14681479
- Id1: (TS28, RT-PCR)
- Ide: (TS22, RNA in situ) PMID:14681479
- Idh1: (TS22, RNA in situ) PMID:14681479
- Idh2: (TS28, RT-PCR); (TS22, RNA in situ) PMID:14681479
- Idh3a: (TS22, RNA in situ) PMID:14681479
- Idh3b: (TS22, RNA in situ) PMID:14681479
- Idh3g: (TS22, RNA in situ) PMID:14681479
- Ifit1: (TS22, RNA in situ) PMID:14681479
- Ifit2: (TS22, RNA in situ) PMID:14681479
- Ifna7: (TS24, RNA in situ) PMID:7925651
- Ifnar1 (interferon (alpha and beta) receptor 1): (TS28, RT-PCR) PMID:12466854; (TS22, RNA in situ) PMID:14681479; 1 more
- Ifnar2: (TS22, RNA in situ) PMID:12466854
- Ifng: (TS28, knock-in reporter) PMID:24194600
- Ifngr1: (TS22, RNA in situ) PMID:8182339
- Ifngr2: (TS28, RT-PCR) PMID:12466854; (TS22, RNA in situ) PMID:14681479; 1 more
- Ifnk (interferon kappa): (TS28, knock-in reporter) PMID:24194600
- Ift27: (TS23, RT-PCR) PMID:26023097; (TS22, western) PMID:26023097; 8 more
- Ift74: (TS28, knock-in reporter) PMID:24194600
- Igf1: (TS22, RNA in situ) PMID:14681479
- Igf2: (TS22, RNA in situ) PMID:14681479; (TS28, RNase protection) PMID:7524092; 3 more
- Igf2os: (TS26, northern) PMID:8398118; (TS26, nuclease S1) PMID:8398118
- Igf2r: (TS25, knock-in reporter) PMID:9076684; (TS21, knock-in reporter) PMID:9076684; 1 more
- Igfbp3: (TS28, knock-in reporter) PMID:24194600
- Igfbp7: (TS28, RT-PCR)
- Igfbpl1: (TS22, RNA in situ) PMID:14681479; (TS22, RNA in situ) PMID:17953485
- Igfl3: (TS28, knock-in reporter) PMID:24194600
- Igh-V7183: (TS28, RT-PCR)
- Igkc (immunoglobulin kappa constant): (TS28, RT-PCR)
- Igsf5 (immunoglobulin superfamily, member 5): (TS28, RT-PCR) PMID:12466854
- Ihh: (TS28, knock-in reporter) PMID:35765931
- Ikzf2: (TS25, RNA in situ) PMID:9560339
- Ikzf5: (TS28, knock-in reporter) PMID:24194600
- Il10rb: (TS22, RNA in situ) PMID:14681479; (TS22, RNA in situ) PMID:12466854; 1 more
- Il11ra2: (TS23, RNA in situ) PMID:7813775
- Il12rb2: (TS28, knock-in reporter) PMID:24194600
- Il1a (interleukin 1 alpha): (TS28, knock-in reporter) PMID:24194600; (TS26, RT-PCR) PMID:25209981
- Il1b (interleukin 1 beta): (TS27, RT-PCR) PMID:37576598
- Il1r2: (TS28, knock-in reporter) PMID:24194600
- Il1rn: (TS26, RT-PCR) PMID:25209981
- Il20: (TS28, knock-in reporter) PMID:24194600
- Il20rb: (TS28, knock-in reporter) PMID:24194600
- Il22: (TS28, RT-PCR) PMID:28647345
- Il2rg: (TS28, RT-PCR)
- Il3: (TS20, RNA in situ) PMID:16890157
- Il33: (TS28, knock-in reporter) PMID:24194600
- Il6ra: (TS28, knock-in reporter) PMID:24194600
- Il6st: (TS28, knock-in reporter) PMID:24194600
- Ilk: (TS28, knock-in reporter) PMID:24194600; (TS28, RT-PCR)
- Ilrun: (TS28, knock-in reporter) PMID:24194600
- Impa1 (inositol (myo)-1(or 4)-monophosphatase 1): (TS22, RNA in situ) PMID:14681479
- Impa2: (TS22, RNA in situ) PMID:14681479
- Inf2: (TS28, knock-in reporter) PMID:24194600
- Ing2: (TS28, knock-in reporter) PMID:24194600
- Inhba: (TS25, RNA in situ) PMID:11973284; (TS23, RNA in situ) PMID:11973284
- Inhbb: (TS28, knock-in reporter) PMID:24194600
- Inka1: (TS23, knock-in reporter) PMID:20175189
- Inmt: (TS22, RNA in situ) PMID:14681479
- Inpp4a: (TS22, RNA in situ) PMID:14681479
- Inpp5e: (TS28, knock-in reporter) PMID:24194600; (TS22, RNA in situ) PMID:14681479
- Ints12: (TS28, knock-in reporter) PMID:24194600
- Ip6k1: (TS22, RNA in situ) PMID:14681479
- Ip6k2: (TS22, RNA in situ) PMID:14681479
- Ipo13: (TS23, RT-PCR) PMID:17673451; (TS25, RT-PCR) PMID:17673451; 3 more
- Ipo8: (TS28, knock-in reporter) PMID:24194600
- Ipp: (TS28, knock-in reporter) PMID:24194600
- Ippk: (TS28, knock-in reporter) PMID:24194600
- Iqgap1: (TS20, RNA in situ) PMID:15457341; (TS21, RNA in situ) PMID:15457341; 3 more
- Iqgap2: (TS24, RNA in situ) PMID:15457341; (TS20, RNA in situ) PMID:15457341; 3 more
- Irak2: (TS28, knock-in reporter) PMID:24194600
- Irf6: (TS25, RT-PCR) PMID:21574244; (TS28, RT-PCR) PMID:21574244; 3 more
- Irf9: (TS28, RT-PCR)
- Irgm1: (TS28, RT-PCR)
- Irs1: (TS28, RT-PCR)
- Irs4: (TS22, RT-PCR) PMID:19164599; (TS28, RT-PCR) PMID:19164599
- Irx1: (TS21, RNA in situ) PMID:11520674; (TS22, RNA in situ) PMID:14681479; 2 more
- Irx2: (TS21, RNA in situ) PMID:11520674; (TS22, RNA in situ) PMID:14681479; 1 more
- Irx3: (TS25, RNA in situ) PMID:9817915; (TS20, RNA in situ) PMID:9817915; 1 more
- Irx4: (TS20, RNA in situ) PMID:11520674
- Irx5 (Iroquois homeobox 5): (TS20, RNA in situ) PMID:11520674; (TS23, RNA in situ) PMID:21267068
- Irx6: (TS20, RNA in situ) PMID:11520674; (TS21, RNA in situ) PMID:11335133
- Isca1: (TS28, knock-in reporter) PMID:24194600
- Islr2: (TS22, RNA in situ) PMID:14681479
- Itga2: (TS28, RT-PCR); (TS26, immunohistochemistry) PMID:7521231
- Itga3: (TS22, RNA in situ) PMID:14681479
- Itga4: (TS21, immunohistochemistry) PMID:7526952; (TS28, RT-PCR); 1 more
- Itga6: (TS27, immunohistochemistry) PMID:8707838; (TS27, immunohistochemistry) PMID:28332498; 4 more
- Itga7: (TS28, RT-PCR)
- Itga8 (integrin alpha 8): (TS28, knock-in reporter) PMID:24194600
- Itga9: (TS26, immunohistochemistry) PMID:8601035; (TS25, immunohistochemistry) PMID:8601035; 2 more
- Itgae: (TS28, knock-in reporter) PMID:24194600
- Itgb1: (TS28, RT-PCR)
- Itgb2: (TS28, RT-PCR) PMID:12466854; (TS28, RT-PCR)
- Itgb4: (TS26, immunohistochemistry) PMID:9670011; (TS26, western) PMID:9670011; 3 more
- Itgb5: (TS28, RT-PCR)
- Itpa: (TS22, RNA in situ) PMID:14681479
- Itsn1: (TS22, RNA in situ) PMID:14681479
- Itsn2: (TS28, knock-in reporter) PMID:24194600
- Ivd: (TS22, RNA in situ) PMID:14681479; (TS28, knock-in reporter) PMID:24194600
- Ivl: (TS21, western) PMID:28068897; (TS26, western) PMID:29044125; 7 more
- Iws1: (TS28, immunohistochemistry) PMID:30208029; (TS28, RT-PCR) PMID:30208029
- Izumo1r (IZUMO1 receptor, JUNO): (TS28, RT-PCR) PMID:11111049
- Jade1: (TS23, knock-in reporter) PMID:14612400
- Jag1: (TS28, RT-PCR) PMID:23123965
- Jag2: (TS28, knock-in reporter) PMID:24194600; (TS28, RT-PCR) PMID:23123965
- Jak1: (TS28, RT-PCR)
- Jak2: (TS28, RT-PCR)
- Jak3 (Janus kinase 3): (TS28, RT-PCR)
- Jam2: (TS22, RNA in situ) PMID:14681479; (TS28, RT-PCR) PMID:12466854; 1 more
- Jarid2: (TS22, RNA in situ) PMID:14681479
- Jazf1: (TS28, knock-in reporter) PMID:24194600
- Jtb: (TS28, knock-in reporter) PMID:24194600
- Jun: (TS28, RT-PCR); (TS22, RNA in situ) PMID:14681479
- Junb (jun B proto-oncogene, AP-1 transcription factor subunit): (TS28, knock-in reporter) PMID:24194600
- Jund: (TS22, RNA in situ) PMID:14681479; (TS28, RT-PCR)
- Jup (junction plakoglobin): (TS28, knock-in reporter) PMID:24194600; (TS28, immunohistochemistry) PMID:23108156; 3 more
- Kars1: (TS22, RNA in situ) PMID:14681479
- Kat5: (TS28, northern) PMID:17517537
- Kat8: (TS28, northern) PMID:17517537
- Kcna1: (TS28, knock-in reporter) PMID:24194600
- Kcnab2: (TS28, RT-PCR)
- Kcne1: (TS28, RT-PCR) PMID:12466854
- Kcne2: (TS22, RNA in situ) PMID:14681479
- Kcnh1: (TS28, RT-PCR)
- Kcnh2: (TS21, RNA in situ) PMID:14643686
- Kcnh6: (TS21, RNA in situ) PMID:14643686
- Kcnh7: (TS21, RNA in situ) PMID:14643686
- Kcnj12: (TS28, RT-PCR)
- Kcnj15 (potassium inwardly-rectifying channel, subfamily J, member 15): (TS28, RT-PCR) PMID:12466854; (TS22, RNA in situ) PMID:14681479
- Kcnj3: (TS28, knock-in reporter) PMID:24194600; (TS28, RT-PCR)
- Kcnj4: (TS28, RT-PCR)
- Kcnj6: (TS22, RNA in situ) PMID:17953485; (TS22, RNA in situ) PMID:14681479
- Kcnma1: (TS28, RT-PCR) PMID:16081418; (TS28, RT-PCR)
- Kcnq1 (potassium voltage-gated channel, subfamily Q, member 1): (TS28, RT-PCR) PMID:9584186
- Kctd15: (TS28, knock-in reporter) PMID:24194600
- Kdm1a: (TS28, northern) PMID:17392792
- Kdm1b: (TS22, RNA in situ) PMID:14681479
- Kdr: (TS23, RNA in situ) PMID:12045226
- Kdsr: (TS26, RT-PCR) PMID:29044125
- Khdc3: (TS28, northern) PMID:12787504
- Kif11: (TS22, RNA in situ) PMID:14681479
- Kif15: (TS22, RNA in situ) PMID:14681479
- Kif1b: (TS28, knock-in reporter) PMID:24194600
- Kif21a: (TS28, knock-in reporter) PMID:24194600
- Kif26b: (TS28, knock-in reporter) PMID:24194600
- Kif2c: (TS28, knock-in reporter) PMID:24194600
- Kif3c: (TS28, knock-in reporter) PMID:24194600
- Kif4: (TS22, RNA in situ) PMID:14681479
- Kif5a: (TS22, RNA in situ) PMID:14681479
- Kif5b (kinesin family member 5B): (TS22, RNA in situ) PMID:14681479
- Kifc1: (TS22, RNA in situ) PMID:14681479
- Kifc3: (TS28, knock-in reporter) PMID:24194600
- Kifc5b: (TS22, RNA in situ) PMID:14681479
- Kit: (TS27, RNA in situ) PMID:7515715; (TS28, immunohistochemistry) PMID:7515715; 16 more
- Kitl: (TS21, RNA in situ) PMID:1714375; (TS22, RNA in situ) PMID:14681479; 1 more
- Klb: (TS26, RNA in situ) PMID:11044614; (TS28, northern) PMID:11044614
- Klf13: (TS22, RNA in situ) PMID:14681479
- Klf14: (TS28, knock-in reporter) PMID:24194600
- Klf3: (TS28, RT-PCR)
- Klf4: (TS26, RT-PCR) PMID:29044125; (TS25, RNA in situ) PMID:10767086; 3 more
- Klf5: (TS24, RNA in situ) PMID:10767086; (TS25, RNA in situ) PMID:10767086; 2 more
- Klf7: (TS28, knock-in reporter) PMID:24194600
- Klf9: (TS28, knock-in reporter) PMID:24194600
- Klhdc7a (kelch domain containing 7A): (TS28, knock-in reporter) PMID:24194600
- Klhl8: (TS28, knock-in reporter) PMID:24194600
- Klk14: (TS28, knock-in reporter) PMID:24194600
- Klk4: (TS28, knock-in reporter) PMID:24194600
- Klk8: (TS24, RNA in situ) PMID:9487112; (TS22, RNA in situ) PMID:9487112; 4 more
- Kmt2d: (TS22, RNA in situ) PMID:14681479
- Kntc1: (TS28, knock-in reporter) PMID:24194600
- Kpna1: (TS28, RT-PCR) PMID:12034493; (TS28, RT-PCR)
- Kpna2: (TS28, RT-PCR); (TS22, RNA in situ) PMID:14681479
- Kpna4: (TS22, RNA in situ) PMID:14681479
- Kras: (TS28, RT-PCR)
- Kremen1: (TS22, RNA in situ) PMID:14681479; (TS23, RNA in situ) PMID:21267068
- Kremen2: (TS23, RNA in situ) PMID:21267068
- Krit1: (TS28, knock-in reporter) PMID:24194600; (TS20, RNA in situ) PMID:12204286
- Krt1 (keratin 1): (TS26, northern) PMID:10431239; (TS24, immunohistochemistry) PMID:18353300; 7 more
- Krt10: (TS26, immunohistochemistry) PMID:11062007; (TS26, immunohistochemistry) PMID:23775923; 7 more
- Krt14: (TS25, western) PMID:11572870; (TS24, immunohistochemistry) PMID:18353300; 15 more
- Krt16: (TS20, RT-PCR) PMID:12557214
- Krt17: (TS20, RT-PCR) PMID:12557214; (TS28, knock-in reporter) PMID:24194600
- Krt19: (TS23, RNA in situ) PMID:21267068
- Krt2: (TS28, RT-PCR) PMID:15454262; (TS28, knock-in reporter) PMID:24194600
- Krt27: (TS28, northern) PMID:10087197
- Krt31: (TS28, northern) PMID:10559501; (TS28, RNA in situ) PMID:10559501
- Krt32: (TS27, RT-PCR) PMID:19470461; (TS28, RT-PCR) PMID:19470461
- Krt33b (keratin 33B): (TS28, northern) PMID:10559501; (TS27, northern) PMID:10559501; 1 more
- Krt35: (TS28, RT-PCR) PMID:15454262; (TS28, RT-PCR) PMID:19470461
- Krt36: (TS28, RT-PCR) PMID:15454262
- Krt42: (TS28, northern) PMID:12787504
- Krt5: (TS28, knock-in reporter) PMID:24194600; (TS26, immunohistochemistry) PMID:11062007; 2 more
- Krt6: (TS24, immunohistochemistry) PMID:24780931; (TS26, western) PMID:25209981
- Krt6a (keratin 6A): (TS25, RT-PCR) PMID:17673451; (TS28, RT-PCR) PMID:17673451; 5 more
- Krt6b: (TS20, RT-PCR) PMID:12557214; (TS23, RT-PCR) PMID:11118885
- Krt74: (TS28, knock-in reporter) PMID:24194600
- Krt77: (TS24, RNA in situ) PMID:17330888; (TS23, RNA in situ) PMID:17330888
- Krt8: (TS23, RNA in situ) PMID:21267068
- Krt82: (TS28, RT-PCR) PMID:19470461; (TS27, RT-PCR) PMID:19470461
- Krt84 (keratin 84): (TS28, RT-PCR) PMID:15454262
- Krt85: (TS28, RT-PCR) PMID:19470461
- Krt9: (TS28, knock-in reporter) PMID:24194600
- Krtap11-1: (TS22, RNA in situ) PMID:12466854; (TS28, northern) PMID:7513738; 1 more
- Krtap12-1: (TS28, RT-PCR) PMID:19470461; (TS22, RNA in situ) PMID:14681479
- Krtap13: (TS28, RT-PCR) PMID:15454262; (TS24, northern) PMID:9665399
- Krtap13-20: (TS23, RT-PCR) PMID:17673451; (TS26, RT-PCR) PMID:17673451; 3 more
- Krtap13-21: (TS23, RT-PCR) PMID:17673451; (TS24, RT-PCR) PMID:17673451; 3 more
- Krtap17-1: (TS28, knock-in reporter) PMID:24194600; (TS28, RT-PCR) PMID:19470461
- Krtap3-2: (TS28, RT-PCR) PMID:15454262
- Krtap5-4: (TS28, RT-PCR) PMID:19470461
- Krtap9-3: (TS28, RT-PCR) PMID:15454262
- Krtdap: (TS24, RNA in situ) PMID:17330888; (TS22, RNA in situ) PMID:17330888; 1 more
- Kyat1: (TS22, RNA in situ) PMID:14681479
- L1cam: (TS22, RNA in situ) PMID:14681479
- L3mbtl1: (TS22, RNA in situ) PMID:14681479
- L3mbtl2: (TS28, northern) PMID:22770845
- Lalba: (TS22, RNA in situ) PMID:14681479
- Lama2: (TS27, northern) PMID:7795883
- Lama3: (TS28, immunohistochemistry) PMID:8081888; (TS28, western) PMID:8081888; 4 more
- Lama4: (TS28, knock-in reporter) PMID:24194600
- Lama5 (laminin, alpha 5): (TS23, immunohistochemistry) PMID:9151677
- Lamb1: (TS28, immunohistochemistry) PMID:7898049; (TS22, immunohistochemistry) PMID:7898049; 1 more
- Lamb2: (TS26, immunohistochemistry) PMID:9670011
- Lamb3: (TS28, northern) PMID:7898049; (TS28, immunohistochemistry) PMID:8081888; 4 more
- Lamc1: (TS22, RNA in situ) PMID:14681479; (TS28, immunohistochemistry) PMID:22222602; 1 more
- Lamc2: (TS27, northern) PMID:7882992; (TS26, immunohistochemistry) PMID:9670011; 3 more
- Lamc3: (TS28, immunohistochemistry) PMID:22222602
- Lamtor1: (TS28, knock-in reporter) PMID:24194600
- Lancl1: (TS22, RNA in situ) PMID:14681479
- Laptm4a: (TS28, RT-PCR)
- Laptm5: (TS28, RT-PCR)
- Lars1: (TS22, RNA in situ) PMID:14681479
- Lasp1: (TS28, northern) PMID:9511759
- Lats2: (TS28, knock-in reporter); (TS28, RT-PCR)
- Lca5: (TS28, RT-PCR) PMID:12466854
- Lcat: (TS22, RNA in situ) PMID:14681479
- Lce1h: (TS28, RT-PCR) PMID:15454262
- Lce3c: (TS28, RT-PCR) PMID:15454262
- Lcn2: (TS28, knock-in reporter) PMID:24194600
- Ldb1: (TS23, RNA in situ) PMID:10431247; (TS23, RNA in situ) PMID:21267068
- Ldb2: (TS23, RNA in situ) PMID:10431247
- Ldb3: (TS22, RNA in situ) PMID:14681479
- Ldha: (TS22, RNA in situ) PMID:14681479
- Ldhb: (TS22, RNA in situ) PMID:14681479
- Ldlrap1: (TS26, RT-PCR) PMID:29044125
- Lef1: (TS28, RT-PCR) PMID:23123965; (TS22, RNA in situ) PMID:14681479; 8 more
- Lep: (TS28, RT-PCR)
- Lepr: (TS28, RT-PCR)
- Leprotl1: (TS28, knock-in reporter) PMID:24194600
- Lgals3: (TS22, RNA in situ) PMID:17203242; (TS28, knock-in reporter) PMID:24194600
- Lgals3bp: (TS28, RT-PCR)
- Lgi4: (TS28, knock-in reporter) PMID:24194600
- Lgr4: (TS26, RT-PCR) PMID:24139799
- Lgr5: (TS24, RT-PCR) PMID:24680895
- Lgr6 (leucine-rich repeat-containing G protein-coupled receptor 6): (TS26, RT-PCR) PMID:24139799; (TS24, RT-PCR) PMID:24680895; 2 more
- Lhx3 (LIM homeobox protein 3): (TS22, RNA in situ) PMID:14681479
- Lhx4: (TS22, RNA in situ) PMID:14681479
- Lhx6: (TS22, RNA in situ) PMID:14681479
- Lhx8: (TS22, RNA in situ) PMID:14681479
- Lhx9: (TS22, RNA in situ) PMID:14681479; (TS22, RNA in situ) PMID:17953485
- Lif: (TS27, RNase protection) PMID:7689430; (TS28, RNase protection) PMID:7689430; 3 more
- Lifr: (TS28, knock-in reporter) PMID:24194600
- Lig1: (TS22, RNA in situ) PMID:14681479
- Lima1: (TS28, knock-in reporter) PMID:24194600
- Limch1: (TS28, knock-in reporter) PMID:24194600
- Limk1: (TS28, northern) PMID:8541208; (TS28, RT-PCR)
- Lims1: (TS28, northern) PMID:12651156
- Lims2: (TS28, northern) PMID:12651156
- Lin28a: (TS25, immunohistochemistry) PMID:14643679
- Lipg: (TS21, RNA in situ) PMID:15576837; (TS22, RNA in situ) PMID:14681479
- Lipn: (TS28, knock-in reporter) PMID:24194600; (TS26, RT-PCR) PMID:28369476
- Lix1: (TS22, RNA in situ) PMID:14681479
- Llgl1 (LLGL1 scribble cell polarity complex component): (TS22, RNA in situ) PMID:14681479
- Llgl2: (TS28, knock-in reporter) PMID:24194600
- Lmbr1: (TS28, RT-PCR)
- Lmbr1l: (TS28, RT-PCR)
- Lmna: (TS23, RNA in situ) PMID:21267068
